Organism: Rattus norvegicus
Source: Gene Ontology annotations
Aspect: biological process
Evidence codes: IBA biological aspect of ancestor; IDA direct assay; IEA electronic annotation; IMP mutant phenotype; ISO sequence orthology; ISS sequence or structural similarity

Genes annotated directly (6):
- Cebpa (CCAAT/enhancer binding protein alpha): involved in, IEA
- Gab1 (GRB2-associated binding protein 1): acts upstream of or within, ISO
- Il6 (interleukin 6): acts upstream of or within, ISO | involved in, IDA (occurs in microglial cell) PMID:29702085; ISS; IBA; IEA; 1 more
- Il6r (interleukin 6 receptor): acts upstream of or within, ISO | involved in, ISS; IBA; ISO
- Il6st (interleukin 6 cytokine family signal transducer): involved in, IMP PMID:18280048; IEA; ISO
- Stat3 (signal transducer and activator of transcription 3): involved in, ISS; IEA; ISO

Genes annotated directly: involved in, ISO (4):
Src, St18, Tut4, Yap1

Genes annotated directly: involved in, IEA; ISO (5):
Jak1, Spi1, Ctr9, Smad4, Fer

GO term: interleukin-6-mediated signaling pathway
The series of molecular signals initiated by interleukin-6 binding to a receptor on the surface of a target cell, and ending with the regulation of a downstream cellular process, e.g. transcription.
Identifier: GO:0070102
Synonyms: interleukin-6-mediated signalling pathway
Parent terms: is a cytokine-mediated signaling pathway; part of cellular response to interleukin-6
